Organism: Homo sapiens
Source: Harmonizome dataset GO Biological Process Annotations 2025
Set type: biological process
Association: gene-biological process associations from curated gene annotations
Measurement: association by literature curation

Genes (39):
- AMIGO1 (adhesion molecule with Ig like domain 1)
- ARHGAP35 (Rho GTPase activating protein 35)
- ARHGEF7 (Rho guanine nucleotide exchange factor 7)
- BRSK1 (BR serine/threonine kinase 1)
- BRSK2 (BR serine/threonine kinase 2)
- CHN1 (chimerin 1)
- CHODL (chondrolectin)
- CORIN (corin, serine peptidase)
- EFNB3 (ephrin B3)
- EPHA4 (EPH receptor A4)
- EPHB3 (EPH receptor B3)
- FYCO1 (FYVE and coiled-coil domain autophagy adaptor 1)
- GDI1 (GDP dissociation inhibitor 1)
- GSK3B (glycogen synthase kinase 3 beta)
- KIF13B (kinesin family member 13B)
- LRRC4C (leucine rich repeat containing 4C)
- MAP6 (microtubule associated protein 6)
- MARK2 (microtubule affinity regulating kinase 2)
- MCF2 (MCF.2 cell line derived transforming sequence)
- METRN (meteorin, glial cell differentiation regulator)
- NRDC (nardilysin convertase)
- NTRK2 (neurotrophic receptor tyrosine kinase 2)
- PKN1 (protein kinase N1)
- PKN2 (protein kinase N2)
- PLXNB1 (plexin B1)
- PLXNB2 (plexin B2)
- PLXNB3 (plexin B3)
- PLXNC1 (plexin C1)
- PLXND1 (plexin D1)
- PTEN (phosphatase and tensin homolog)
- ROBO1 (roundabout guidance receptor 1)
- ROBO2 (roundabout guidance receptor 2)
- SIPA1L1 (signal induced proliferation associated 1 like 1)
- SKIL (SKI like proto-oncogene)
- SLIT2 (slit guidance ligand 2)
- SLITRK1 (SLIT and NTRK like family member 1)
- THY1 (Thy-1 cell surface antigen)
- TIAM1 (TIAM Rac1 associated GEF 1)
- TIAM2 (TIAM Rac1 associated GEF 2)

Gene list: regulation of axonogenesis
Any process that modulates the frequency, rate or extent of axonogenesis, the generation of an axon, the long process of a neuron. (Gene Ontology, GO_0050770)
Link: http://amigo.geneontology.org/amigo/term/GO:0050770
